AC1MOZOL
Homo sapiens, Probes & Drugs

Targets (5):
- PDE10A (phosphodiesterase 10A): biochemical pActivity 5.3
- PDE2A (phosphodiesterase 2A): biochemical pActivity 5.08
- PDE4A (phosphodiesterase 4A): biochemical pActivity 4.63
- PDE11A (phosphodiesterase 11A): biochemical pActivity 5.6
- PDE6C (phosphodiesterase 6C): biochemical pActivity 4.29
